multi-ciliated epithelial cell differentiation
Bos taurus, Gene Ontology annotations

The process in which a relatively unspecialized cell acquires the specialized features of a multi-ciliated epithelial cell.

Identifier: GO:1903251
Parent terms: is a columnar/cuboidal epithelial cell differentiation
Child terms with annotated genes: lung ciliated cell differentiation (1); de novo centriole assembly involved in multi-ciliated epithelial cell differentiation (3)
Aspect: biological process
Evidence codes: IEA electronic annotation; ISS sequence or structural similarity

Genes annotated directly (2):
- DEUP1 (deuterosome assembly protein 1): involved in, IEA
- MCIDAS (multiciliate differentiation and DNA synthesis associated cell cycle protein): involved in, ISS

Further genes annotated to more specific terms (3):
- NFIB (nuclear factor I B)
- CEP63 (centrosomal protein 63)
- PLK4 (polo like kinase 4)
